positive regulation of peptidyl-tyrosine phosphorylation
Mus musculus, miEAA, miRPathDB GO Biological process mature

microRNAs (1):
mmu-miR-3078-5p
